limb-girdle muscular dystrophy
Homo sapiens, DISEASES (Jensen lab), knowledge channel; confidence from 1 to 5

A muscular dystrophy that is characterized by weakening of the muscles of the hip and shoulders which comprise the limb girdle muscles.

Identifier: DOID:11724
Synonyms: Erb's muscular dystrophy; Leyden-Mbius muscular dystrophy; limb-girdle muscular dystrophies; Limb-Girdle Syndrome; myopathic limb-girdle syndrome
Parent terms: is a muscular dystrophy
Child terms with annotated genes: inclusion body myopathy with Paget disease of bone and frontotemporal dementia (3)

Genes annotated directly (4):
- COL6A1 (collagen type VI alpha 1 chain): confidence 5, MedlinePlus
- COL6A2 (collagen type VI alpha 2 chain): confidence 5, MedlinePlus
- COL6A3 (collagen type VI alpha 3 chain): confidence 5, MedlinePlus
- DYSF (dysferlin): confidence 3, AmyCo | confidence 5, MedlinePlus | confidence 4, UniProtKB-KW

Genes annotated directly: confidence 5, MedlinePlus | confidence 4, UniProtKB-KW (27):
POMGNT2, SGCB, SGCA, POGLUT1, POMGNT1, TRAPPC11, TTN, PLEC, DNAJB6, SGCD, HNRNPDL, POPDC1, CRPPA, POMT1, POPDC3, GMPPB, TRIM32, FKTN, CAPN3, TCAP, DAG1, ANO5, LAMA2, TNPO3, POMT2,
SGCG, FKRP

Genes annotated directly: confidence 4, UniProtKB-KW (11):
DES SNUPN TOR1AIP1 PYROXD1 LMNA CAV3 MYOT HMGCR POMK LIMS2 JAG2

Further genes annotated to more specific terms (3):
HNRNPA2B1, VCP, HNRNPA1
